Organism: Mus musculus
Source: Gene Ontology annotations
Aspect: molecular function
Evidence codes: EXP inferred from experiment; IBA biological aspect of ancestor; IDA direct assay; IEA electronic annotation; ISO sequence orthology; ISS sequence or structural similarity

Genes annotated directly (9):
- Slc17a6 (solute carrier family 17 (sodium-dependent inorganic phosphate cotransporter), member 6): enables, IDA PMID:25433636; ISO
- Slc9a6 (solute carrier family 9 (sodium/hydrogen exchanger), member 6): enables, IDA PMID:17005858; IBA
- Slc9a7 (solute carrier family 9 (sodium/hydrogen exchanger), member 7): enables, ISS; IBA; ISO
- Slc17a7 (solute carrier family 17 (sodium-dependent inorganic phosphate cotransporter), member 7): enables, ISS; ISO
- Slc9d1 (solute carrier family 9 member D1): enables, IEA
- Letm1 (leucine zipper-EF-hand containing transmembrane protein 1): enables, ISS; ISO
- Slc9a8 (solute carrier family 9 (sodium/hydrogen exchanger), member 8): enables, IDA PMID:15522866; IBA; IEA; ISO
- Ghitm (growth hormone inducible transmembrane protein): enables, EXP PMID:35715207; ISO
- Slc9a9 (solute carrier family 9 (sodium/hydrogen exchanger), member 9): enables, IDA PMID:17005858; IBA

Genes annotated directly: enables, IBA (6):
Slc9a4, Slc9c1, Slc9a2, Slc9a5, Slc9a3, Slc9a1

GO term: potassium:proton antiporter activity
Enables the transfer of a solute or solutes from one side of a membrane to the other according to the reaction: K+(in) + H+(out) = K+(out) + H+(in).
Identifier: GO:0015386
Synonyms: potassium:hydrogen antiporter activity
Parent terms: is a solute:potassium antiporter activity; is a metal cation:proton antiporter activity
